Relations of Homo sapiens MFNG in MSigDB transcription factor motif sets, through Pathway Commons

MFNG has its expression controlled by FOXF2; GABPA; GABPB2; MYOD1; REPIN1; SP1; TCF3; TFAP2A; TFAP2C.